Organism: Homo sapiens
Source: ChEA3 tissue library, other lower GI
Content: genes co-expressed with the factor in samples of this tissue

Co-expressed genes (300):
RP11-599B13.6, TRADD, ANKRD13C-DT, REX1BD, MRPL2, SURF2, POP7, BABAM1, ITPA, ISG15, CCDC137, LIN37, MRPL27, NAA20, MRPS11, SUPT4H1, ZNF593, RPS19BP1, NDUFS3, BNIP1, WDR18, PRKRIP1, TEX264, BOLA1, ERI3,
ISCA2, ZNRD2, MRPL23, TRAPPC3, AP1S1, C11orf98, SH3BGRL3, CCDC107, ZNF408, SPRYD3, DPM2, RPL26L1, FMC1, LAMTOR2, CTC-487M23.8, NPRL2, UBAC2, FIS1, ICAM3, NCBP2AS2, ZMAT5, BLVRB, MRPL58, TXN2, AC009133.22,
MDP1, COA4, B3GAT3, MRPS28, NEDD8, BOLA2, HINT1, COPS6, SCAND1, NKIRAS2, COX14, ARL2, SNRPD1, ATOX1, RNF181, AURKAIP1, PRRX2, HIRIP3, DDA1, SSU72, GCDH, LRSAM1, CCDC124, DDX49, TRAPPC1,
BOLA3, MRPL34, TCTA, SPAG7, NDUFA8, THAP8, NDUFA6, NXT1, SPCS1, NDUFA13, ARSA, H2AC25, BAD, RP11-644F5.10, PSMB3, VPS25, MIEN1, EXOSC7, LAMTOR1, NDUFS7, POLR2F, LMAN2, DRAP1, PIH1D1, NHP2,
GPR108, MRPL53, CHCHD1, SPATC1L, DNAJC4, HSD17B10, PSMB6, PRRT3, GMPR2, COPS9, G6PC3, SIL1, LSM2, DMAC1, FLYWCH2, CUTA, GRPEL1, NDUFB7, GET3, YIF1A, FLAD1, BRMS1, GAPDHP38, TTLL1, WDR45,
AIMP2, TMEM115, PSMB5, ANAPC11, POP4, MRPS12, SNU13, MRPL18, EMC4, SDSL, MRPL37, LSM10, C18ORF21, ATP5MC1, TMEM120A, COX8A, PSME1, CCDC51, RHOG, SMIM29, RABAC1, SERF1B, PRDX5, NDUFA11, PRDX2,
COPE, ARF5, RRAS, NDUFB2, PPP1R7, CCS, GCAT, IFI6, EXOSC4, TPRA1, EMC7, UQCC3, PRDX4, BCKDHA, MICOS13, PRPF31, FAM32A, WDR25, NOSIP, ATP6V1F, POLR2L, ALG12, UBA52, TMSB4XP4, BCAT2,
RTF2, RBCK1, NDUFB11, WDR83OS, PUF60, ATP6V1G1, STOML2, AC012314.1, AC012314.2, AC012314.3, AC012314.4, AC012314.5, AC012314.6, JOSD2, NTHL1, CIAO2B, JMJD7, UQCR11, TSSC4, NOP10, MRPL24, PIN1, MRPL28, PTRH1, ISY1,
NDUFAB1, UBL5, SLC25A22, CNFN, RPA3, TSFM, LAMTOR4, TIMM8B, HAX1, SNRPD3, SNRNP25, LRFN4, UNC45A, MED10, AIP, NDUFAF3, BTF3, ATP5MF, TRAPPC2B, POLD4, ERCC1, LHPP, RP11-36C20.1, ST20-MTHFS, BUD23,
NDUFC2-KCTD14, UBXN1, APRT, PNKD, NAA38, CYB5R1, TMED1, RAB4B-EGLN2, HILPDA, NDUFB10, IDH3G, MRPL38, RANGRF, HCFC1R1, TOMM7, MRPS14, SAP30BP, SMIM7, VMA22, RABGGTA, EMC9, DGUOK, MRPS23, HIGD2A, DHX37,
FDX2, FAU, COA3, SNX17, NELFE, ELOF1, TRAPPC6A, CCDC159, NDUFB6, IMP4, SNRPD2, LAGE3, NDUFS6, ACTBP14, RNH1, UXT, NDUFS5, CHID1, NDUFB8, FKBP2, RPL18, RP11-114H7.1, NDUFB4, HDDC3, MCRS1,
CLPP, DBI, TBCB, SSR4, ROM1, AP2S1, SCO2, RPL29, PTRH2, HAGHL, TMEM256, CRYAB, POLR2K, PSMD8, COX5B, TMEM9, RABEPK, ADRM1, NME1, PSMB2, MRPS24, YJU2, PAM16, RPP21, PEX39

Transcription factor: SP5 (Sp5 transcription factor)
